# CDC27

Organism: Homo sapiens
Source: miEAA, NPInter mature

microRNAs (42):
- hsa-miR-22-3p
- hsa-miR-4311
- hsa-miR-561-3p
- hsa-miR-19b-1-5p
- hsa-miR-587
- hsa-miR-4273
- hsa-miR-135b-5p
- hsa-miR-450b-3p
- hsa-miR-1237-3p
- hsa-miR-150-3p
- hsa-miR-380-3p
- hsa-miR-361-3p
- hsa-miR-188-3p
- hsa-miR-1236-3p
- hsa-miR-9-5p
- hsa-miR-577
- hsa-miR-1253
- hsa-miR-141-3p
- hsa-miR-4255
- hsa-miR-200a-5p
- hsa-miR-522-3p
- hsa-miR-1271-3p
- hsa-miR-3143
- hsa-miR-29a-3p
- hsa-miR-3065-3p
- hsa-miR-590-3p
- hsa-miR-543
- hsa-miR-96-5p
- hsa-miR-130a-3p
- hsa-miR-34c-3p
- hsa-miR-211-5p
- hsa-miR-431-5p
- hsa-miR-433-3p
- hsa-miR-92a-1-5p
- hsa-miR-4282
- hsa-miR-193b-3p
- hsa-miR-218-2-3p
- hsa-miR-578
- hsa-miR-218-1-3p
- hsa-miR-182-3p
- hsa-miR-532-3p
- hsa-miR-31-5p
